Organism: Homo sapiens
Source: Enrichr library Rummagene signatures
Set type: gene sets mined from supplementary tables of open-access papers
Resource: https://rummagene.com/

Labelled down (28):
FERMT1, LIF, HMGA1, RPS4X, JUN, SH3BGRL3, CD40, MT-ND3, HBEGF, LGALS1, PTPRE, ISG20, PLAUR, BMP2, KCNMA1, ACAN, MRPL44, S100A9, COL9A2, TUBB2B, FOSL1, EMP3, TXNRD1, TM4SF1, S100A1,
SFN, IER3, IER2

Gene set: PMC8858629-CTM2-12-e702-s007.xlsx-EC DN-Unnamed 0
Study: PMC8858629
